Organism: Rattus norvegicus
Source: Rat Genome Database disease ontology annotations
Evidence codes: ISO sequence orthology

Genes annotated directly (1):
- Tecr (trans-2,3-enoyl-CoA reductase): ISO from OMIM; ISO from ClinVar PMID:25741868

Disease: autosomal recessive intellectual developmental disorder 14
An autosomal recessive intellectual developmental disorder that has material basis in homozygous mutation in the TECR gene on chromosome 19p13.
Identifier: DOID:0081188
Synonyms: INTELLECTUAL DISABILITY, AUTOSOMAL RECESSIVE 14; mental retardation, autosomal recessive 14; MRT14; TECR-RELATED CONDITION
Parent terms: is a autosomal recessive intellectual developmental disorder
